Huntington's disease-like 1
Rattus norvegicus, Alliance of Genome Resources disease annotations

A prion disease that is characterized by a phenocopy of Huntington disease (unwanted choreatic movements, behavioral and psychiatric disturbances and dementia) that has material basis in autosomal dominant inheritance of 8 extra octapeptide repeats in the prion protein (PRNP) gene on chromosome 20p13.

Identifier: DOID:0090103
Synonyms: early-onset prion disease with prominent psychiatric features; HDL1; HLN1; Huntington disease-like 1; Huntington-Like Neurodegenerative Disorder 1; Huntington-Like Neurodegenerative Disorder, Autosomal Dominant
Parent terms: is a Huntington's disease; is a prion disease
Evidence codes: IEA electronic annotation

Associated genes (1):
- Prnp (prion protein): implicated via orthology, IEA based on PRNP (Hsa)
